Gene list: Postaxial polydactyly mental retardation
Species: Homo sapiens
Database: Enrichr library Rare Diseases AutoRIF ARCHS4 Predictions
Set type: genes associated with a disease
Resource: https://amp.pharm.mssm.edu/geneshot/

Genes (200):
CTNNA1, AFDN, UBXN7, BOC, ZKSCAN1, ENAH, PCM1, KIF1B, DNALI1, GTF2IP4, CPLANE1, BLTP1, NEO1, FAT3, VANGL2, ALMS1, NSD2, SALL2, UNC13B, QKI, SH3BP4, STOX2, SYNGAP1, MAGI1, PHIP,
CTNND1, WDFY3, CKAP5, SMAD4, TMTC2, PTPN13, PTK2, CAMSAP2, IFT81, YLPM1, TAOK1, ROBO1, IL17RD, RALGAPB, CHD7, FRAS1, IPO5, SLC22A23, TNPO1, CTNNB1, BCL9, AFF4, CDC42BPB, FNBP1L, FAM168A,
SETBP1, GLI3, NPIPA1, NSD1, PTK7, SEPTIN2, CDON, POGZ, IGF2BP2, PTPRG, PTPRD, PLEKHG1, SDK1, TP53BP1, RCOR2, CNN3, FAT4, CELSR3, MTCL2, ZCCHC14, ZDBF2, ARHGAP12, GTF2I, NBEA, FMN2,
PTPN21, EFHC1, ASAP3, ZNF704, HYDIN, RABGAP1, MACF1, ZNF664, LRP2, CRACD, IGFBP2, DYNC2H1, DDX17, PRRC2B, WDR19, DCHS1, CBX5, YAP1, PANK3, CACHD1, MYH10, PTPRK, WASF3, DNAH7, ZMYM4,
SEPTIN11, TNKS, EXOC6B, APBB2, ARHGEF17, DOCK1, NINL, MIB1, NFATC4, DDR1, DIP2C, LRRN1, PLXNB1, ADGRL2, DNAJC10, ARHGAP21, EPB41L5, RANBP2, LRP6, EP400, LRIG1, RCN1, SECISBP2L, FZD3, ADAMTS7,
HACD3, PLEKHA8, ARHGEF12, SCRN1, DYNC1LI2, CLCN3, EPHA4, GTF3C1, STK36, TENM3, XPO1, DNAH6, CDH2, GLG1, SACS, DST, QSER1, NECTIN3, HDLBP, PLCH1, INTS3, ARHGAP35, CCDC14, TJP1, TRRAP,
SHROOM3, INTU, HECTD4, ADGRL3, PSD3, FGFR1, TSPAN3, SPTAN1, NAV2, NCKAP1, PIK3C2A, ZFYVE9, COL4A5, CHD4, DLG5, TUSC3, USP34, KATNAL1, HERC2, SPAG9, EIF4G3, SPTBN1, OBSL1, CHD6, RERE,
MPDZ, PTPRS, DBN1, MYEF2, TENM4, RAI14, KIF21A, SYNE2, AGAP1, SPIN1, DENND2B, POU3F3, MEGF8, NF1, RFX3, SUN1, TEAD1, DPY19L3, EML1, ZNF608, WDR27, TMEM47, ARHGAP5, DYNC1H1, TNRC6A
